Organism: Xenopus tropicalis
Source: Gene Ontology annotations
Aspect: biological process
Evidence codes: IBA biological aspect of ancestor; IEA electronic annotation; IMP mutant phenotype; ISS sequence or structural similarity

Genes annotated directly (7):
- bmp7 (bone morphogenetic protein 7, gene 1): acts upstream of or within, IEA | involved in, IBA
- bmpr2 (bone morphogenetic protein receptor type II): acts upstream of or within, IEA | involved in, IBA
- foxf1 (forkhead box F1): acts upstream of or within, ISS
- rspo2 (R-spondin 2): acts upstream of or within, IEA | acts upstream of or within negative effect, IMP PMID:33149137
- smad1 (SMAD family member 1): acts upstream of or within, ISS | involved in, IBA
- usp15 (ubiquitin specific peptidase 15): acts upstream of or within, ISS
- ventx1.2 (VENT homeobox 1, gene 2): acts upstream of or within, ISS

Genes annotated directly: involved in, IBA (26):
- acvr1 (activin A receptor type 1)
- acvrl1 (activin A receptor like type 1)
- amhr2 (anti-Mullerian hormone receptor type II)
- bmp10 (bone morphogenetic protein 10)
- bmp2 (bone morphogenetic protein 2)
- bmp4 (bone morphogenetic protein 4)
- bmp5 (bone morphogenetic protein 5)
- bmp6 (bone morphogenetic protein 6)
- bmp7.2 (bone morphogenetic protein 7, gene 2)
- bmp8 (bone morphogenetic protein 8 (osteogenic protein 2))
- bmpr1a (bone morphogenetic protein receptor type 1A)
- bmpr1b (bone morphogenetic protein receptor type 1B)
- gdf1 (growth differentiation factor 1)
- gdf2 (growth differentiation factor 2)
- gdf5 (growth differentiation factor 5)
- gdf6 (growth differentiation factor 6)
- gdf7 (growth differentiation factor 7)
- hjv (hemojuvelin BMP co-receptor)
- lefty1 (left-right determination factor 1)
- rgma (repulsive guidance molecule BMP co-receptor a)
- rgmb (repulsive guidance molecule BMP co-receptor b)
- smad10 (SMAD family member 10)
- smad4 (SMAD family member 4)
- smad6 (SMAD family member 6)
- smad9 (SMAD family member 9)
- tmem100 (transmembrane protein 100)

GO term: BMP signaling pathway
The series of molecular signals initiated by the binding of a member of the BMP (bone morphogenetic protein) family to a receptor on the surface of a target cell, and ending with the regulation of a downstream cellular process, e.g. transcription.
Identifier: GO:0030509
Synonyms: BMP signalling pathway; bone morphogenetic protein signaling pathway; bone morphogenetic protein signalling pathway
Parent terms: is a transforming growth factor beta receptor superfamily signaling pathway; part of cellular response to BMP stimulus
